# Contracture

Organism: Rattus norvegicus
Source: Rat Genome Database disease ontology annotations
Evidence codes: IEP expression pattern; ISO sequence orthology

Prolonged shortening of the muscle or other soft tissue around a joint, preventing movement of the joint.

Genes annotated directly (6):
- Adamtsl2 (ADAMTS-like 2): ISO from CTD PMID:18677313
- Antxr2 (ANTXR cell adhesion molecule 2): ISO from CTD PMID:12973667
- Col1a1 (collagen type I alpha 1 chain): treatment, IEP PMID:26097527
- Col3a1 (collagen type III alpha 1 chain): treatment, IEP PMID:26097527
- Prg4 (proteoglycan 4): ISO from CTD PMID:10545950
- Slc26a2 (solute carrier family 26 member 2): ISO PMID:21155763

Further genes annotated to more specific terms (46):
- Arid1b (AT-rich interaction domain 1B)
- Chd7 (chromodomain helicase DNA binding protein 7)
- Chrna1 (cholinergic receptor nicotinic alpha 1 subunit)
- Chrnd (cholinergic receptor nicotinic delta subunit)
- Chrng (cholinergic receptor nicotinic gamma subunit)
- Col12a1 (collagen type XII alpha 1 chain)
- Col1a2 (collagen type I alpha 2 chain)
- Col4a2 (collagen type IV alpha 2 chain)
- Col6a1 (collagen type VI alpha 1 chain)
- Col6a2 (collagen type VI alpha 2 chain)
- Col6a3 (collagen type VI alpha 3 chain)
- Ddr2 (discoidin domain receptor tyrosine kinase 2)
- Emd (emerin)
- Fancg (FA complementation group G)
- Fbn1 (fibrillin 1)
- Fbn2 (fibrillin 2)
- Fst (follistatin)
- Gbe1 (1,4-alpha-glucan branching enzyme 1)
- Kmt2a (lysine methyltransferase 2A)
- Lmna (lamin A/C)
- Map2k1 (mitogen activated protein kinase kinase 1)
- Mmp14 (matrix metallopeptidase 14)
- Myh2 (myosin heavy chain 2)
- Myh3 (myosin heavy chain 3)
- Nalcn (sodium leak channel, non-selective)
- Nfatc2 (nuclear factor of activated T-cells 2)
- Nog (noggin)
- Nsd2 (nuclear receptor binding SET domain protein 2)
- Piezo2 (piezo-type mechanosensitive ion channel component 2)
- Pip5k1c (phosphatidylinositol-4-phosphate 5-kinase type 1 gamma)
- Plod3 (procollagen-lysine, 2-oxoglutarate 5-dioxygenase 3)
- Scarf2 (scavenger receptor class F, member 2)
- Scn1a (sodium voltage-gated channel alpha subunit 1)
- Selenon (selenoprotein N)
- Slc27a4 (solute carrier family 27 member 4)
- Slc29a3 (solute carrier family 29 member 3)
- Smc1a (structural maintenance of chromosomes 1A)
- Smc3 (structural maintenance of chromosomes 3)
- Snapc4 (small nuclear RNA activating complex, polypeptide 4)
- Sun1 (Sad1 and UNC84 domain containing 1)
- Syne1 (spectrin repeat containing nuclear envelope protein 1)
- Trpv4 (transient receptor potential cation channel, subfamily V, member 4)
- Tsen2 (tRNA splicing endonuclease subunit 2)
- Ttn (titin)
- Zc4h2 (zinc finger C4H2-type containing)
- Zmpste24 (zinc metallopeptidase STE24)

Identifier: DOID:9006836
Synonyms: Contractures
Parent terms: is a muscular disease; is a arthropathy
Child terms with annotated genes: Bethlem myopathy (6); lethal congenital contracture syndrome 3 (1); restrictive dermopathy (4); Wieacker-Wolff syndrome (1); BCARD syndrome (1); X-linked Emery-Dreifuss muscular dystrophy 1 (3); contractures, pterygia, and spondylocarpotarsal fusion syndrome (4); Winchester syndrome (1); congenital myopathy 6 (2); congenital limbs-face contractures-hypotonia-developmental delay syndrome (2); histiocytosis-lymphadenopathy plus syndrome (1); stiff skin syndrome (1); congenital contractural arachnodactyly (2); Van den Ende-Gupta syndrome (1); Marden-Walker Syndrome (1); Warburg-Cinotti Syndrome (1); Hip Contracture (11); Wiedemann-Steiner syndrome (5); JOINT CONTRACTURES, OSTEOCHONDROMAS, AND B-CELL LYMPHOMA (1)
